GO0051928 positive regulation of calcium ion transport
Homo sapiens, miEAA, miRWalk GO mature

microRNAs (16):
- hsa-let-7a-5p
- hsa-miR-195-5p
- hsa-miR-125a-5p
- hsa-miR-16-5p
- hsa-miR-98-5p
- hsa-miR-7-5p
- hsa-miR-375-3p
- hsa-miR-9-5p
- hsa-miR-122-5p
- hsa-miR-193b-3p
- hsa-miR-335-5p
- hsa-miR-124-3p
- hsa-miR-21-5p
- hsa-miR-877-3p
- hsa-miR-204-5p
- hsa-miR-26b-5p
